GO term: phosphatidylethanolamine N-methyltransferase activity
Species: Rattus norvegicus
Database: Gene Ontology annotations
Description: Catalysis of the reaction: S-adenosyl-L-methionine + phosphatidylethanolamine = S-adenosyl-L-homocysteine + H+ + phosphatidyl-N-methylethanolamine.
Identifier: GO:0004608
Parent terms: is a N-methyltransferase activity; is a S-adenosylmethionine-dependent methyltransferase activity
Aspect: molecular function
Evidence codes: IDA direct assay; IEA electronic annotation

Genes annotated directly (1):
- Pemt (phosphatidylethanolamine N-methyltransferase): enables, IDA PMID:8344945; IEA
